# isocitrate dehydrogenase (NADP+) activity

Organism: Pseudomonas aeruginosa PAO1
Source: Gene Ontology annotations
Aspect: molecular function
Evidence codes: IBA biological aspect of ancestor; IEA electronic annotation

Catalysis of the reaction: isocitrate + NADP+ = 2-oxoglutarate + CO2 + NADPH.

Genes annotated directly (2):
- icd (isocitrate dehydrogenase): enables, IEA; IBA
- idh (isocitrate dehydrogenase): enables, IEA; IBA

Identifier: GO:0004450
Synonyms: isocitrate (NADP) dehydrogenase activity; isocitrate (nicotinamide adenine dinucleotide phosphate) dehydrogenase activity; isocitrate dehydrogenase (NADP) activity; isocitrate dehydrogenase (NADP-dependent) activity; isocitrate:NADP+ oxidoreductase (decarboxylating); NADP isocitric dehydrogenase activity
Parent terms: is a isocitrate dehydrogenase [NAD(P)+] activity
